GO term: base-excision repair, AP site formation
Species: Caenorhabditis elegans
Database: Gene Ontology annotations
Description: The formation of an AP site, a deoxyribose sugar with a missing base, by DNA glycosylase which recognizes an altered base in DNA and catalyzes its hydrolytic removal. This sugar phosphate is the substrate recognized by the AP endonuclease, which cuts the DNA phosphodiester backbone at the 5' side of the altered site to leave a gap which is subsequently repaired.
Identifier: GO:0006285
Parent terms: is a DNA metabolic process; part of base-excision repair
Child terms with annotated genes: depyrimidination (1); base-excision repair, AP site formation via deaminated base removal (1)
Aspect: biological process
Evidence codes: IBA biological aspect of ancestor; IEA electronic annotation

Genes annotated directly (1):
- nth-1 (Endonuclease III homolog): involved in, IEA; IBA

Further genes annotated to more specific terms (1):
- ung-1 (Uracil-DNA glycosylase)
